B cell, Blood, Early T-cell progenitor acute lymphoblastic leukemia
Homo sapiens, CellMarker 2.0

Cell Ontology: CL:0000236
Papers: Single-cell RNA-seq reveals developmental plasticity with coexisting oncogenic states and immune evasion programs in ETP-ALL. Blood 2020 (PMID 33227818)
Tissue: Blood
Condition: Early T-cell progenitor acute lymphoblastic leukemia

Marker genes (8):
- BANK1 (B cell scaffold protein with ankyrin repeats 1): experiment (PMID 33227818)
- BLNK (B cell linker): experiment (PMID 33227818)
- CD22 (CD22 molecule): experiment (PMID 33227818)
- CD79A (CD79a molecule): experiment (PMID 33227818)
- CD79B (CD79b molecule): experiment (PMID 33227818)
- FCRL1 (Fc receptor like 1): experiment (PMID 33227818)
- MS4A1 (membrane spanning 4-domains A1): experiment (PMID 33227818)
- PAX5 (paired box 5): experiment (PMID 33227818)
